Transcription factor: ZNF99 (zinc finger protein 99)
Species: Homo sapiens
Database: ChEA3, GTEx co-expression library
Content: the 300 genes whose expression follows the factor's most closely across GTEx samples

Co-expressed genes (300):
ZNF729, TOPAZ1, PRR23A, RBMXL3, MEIOSIN, CTCFL, ZNF728, MAGEB6, SYCP1, ASZ1, PRDM9, SYCP3, PPP4R3C, DCAF4L2, MAGEC1, DAZL, C18orf63, SMC1B, TDRD1, TRIM60, RNF17, FMR1NB, TSPYL6, MAGEB10, MAGEC2,
PASD1, TFDP3, MEIOB, TERB1, ZCWPW1, SSX3, SYCP2, CCDC172, RBM46, MAGEA4, RAD51AP2, TEX101, STK31, PNMA6E, MAGEA3, PRR23B, PRAME, TEX14, NPAP1, MAJIN, ZNF541, DMRTC2, SPO11, DCAF4L1, DDX4,
DMRT1, RBM44, MOV10L1, MORC1, FBXO47, PIWIL2, MAGEA1, MAGEA10, PAGE1, C5orf47, TDRD5, MAGEB2, IHO1, DDX43, ANKRD31, LINC00654, IFT122, TEX15, REDIC1, DNAJC5G, HORMAD1, LINC01206, SLC25A31, HORMAD2, TDRG1,
PRRC2A, STAG3, TDRD12, DCAF8L1, TAF7L, LUZP4, TSPYL5, TDRD10, KCTD19, ACTL8, ESX1, TEX19, CCNB3, VCX3A, DMRTB1, ANHX, PAGE5, GSTM3, NAA11, DPEP3, EXD1, RAD9B, TKTL1, FOXR2, CT47B1,
FKBP6, LINC01019, LINC01606, MAGEA6, WDR62, TRPC5OS, CMTR1, FAM228A, ISYNA1, EID3, MAGEB1, PIWIL1, BRD8, CCDC73, ZNF723, PSMA8, CCDC158, MEIOC, KDM5B, TSPY1, TSPY2, WDR87, NUP210L, TCAM1P, MAGEB4,
SPATA22, KASH5, POM121L2, DCAF12L1, DNM1P46, MAGEB3, LINC00837, TUBA3D, SAGE1, ZPBP2, PRDM7, MAEL, SHCBP1L, FAR2P1, SPDYA, SPESP1, RBMXL2, NUP188, LDHAL6B, KRABD1, TUBB4B, HSF2BP, SLC25A3P1, CETN3, HSF5,
OTUD6A, GGA1, GLB1L, CAPN11, LINC00564, DNAH8, INCA1, AKR1E2, MEX3B, TKTL2, DNHD1, CCDC87, ALMS1, RAB11FIP5, PAGE2, GDPD4, TEX30, LIN28B, SEPTIN14, PHF7, PLEKHG4, IQUB, LINC00477, REC114, ADAD2,
KDM4D, SYCE1, POTEC, DNAAF8, ATP8B3, SAYSD1, TTC21A, C2orf78, KIAA1210, COX6B2, SCAND3, CATSPERE, LINC01838, SSX1, REXO5, SYNGR4, KRT18P55, TESMIN, USP29, GLUD2, TUBA3C, AGBL5, FOXR1, TERB2, SUGP2,
MDC1, MLF1, TRIM71, ZNF560, TDRD6, TSPY10, LINC00661, LINC01609, LINC00567, FTHL17, MAGEA11, RTL9, ADAM2, LINC00905, LINC00466, ZPBP, DSCR8, CHEK2P2, LINC02116, ATP8B5P, DPY19L2P2, CST9L, VCX2, IFT88, YBX2,
JHY, LINC01015, LINC01815, LINC00879, DEFB123, COX8C, MROH8, SENP1, PKDREJ, FAM9A, AURKC, PRSS38, USP26, GAB4, BOLL, GPR137, MAGEB16, TBL2, PPM1G, LINC02367, OOSP2, CCHCR1, RPL39L, MAGEB18, SLC9C2,
ZNF546, KIF24, PCM1, HDGFL1, LINC01148, RGS22, MORF4L1, TMX4, CTAGE1, C9orf43, TCP10L3, LEF1-AS1, BRDT, C1orf167, SRRM2-AS1, EFCAB6, MROH2B, ACRBP, CCER1, PFN4, BAG6, PRR19, TENT5D, SPATA31D1, BTBD18,
HERC5, LINC02901, CCDC121, LINC02475, SPINK2, ACR, FAM225A, KDM1A, SLC9B1, GLIPR1L2, LRWD1, CATSPERT, CT55, FATE1, DDX53, KIF4B, DHX30, SLC6A16, DRC10, NUTM1, PCSK4, DEFB119, SDK2, ASB9, MARCHF11
